Structure: adepithelial cell
Species: Drosophila melanogaster
Database: Alliance of Genome Resources curated wild-type expression
Description: Small, spindle-shaped adult muscle precursor cell that is distinct from, but closely apposed to, the surface of an imaginal disc epithelium.
Identifier: FBbt:00003219
Parent terms: is a embryonic precursor cell of adult muscle
Child terms with annotated genes: adepithelial cell of eye-antennal disc (2); adepithelial cell of wing disc (23); adepithelial cell of haltere disc (2); adepithelial cell of leg disc (5)

Genes expressed here (8):
- htl (heartless): (third instar larval stage, in situ reporter) PMID:35246530; (third instar larval stage, immunohistochemistry) PMID:12194851
- how (held out wings): (larval stage, protein expression) PMID:9169854
- Abl (Abl tyrosine kinase): (embryonic stage, immunohistochemistry) PMID:11756472
- btl (breathless): (third instar larval stage, in situ reporter) PMID:12194851
- ct (cut): (third instar larval stage, immunohistochemistry) PMID:8330519
- sd (scalloped): (embryonic stage 16, immunohistochemistry) PMID:23389965
- stumps (stumps): (third instar larval stage, immunohistochemistry) PMID:12194851
- ena (enabled): (larval stage, immunohistochemistry) PMID:11756472

Further genes annotated to more specific terms (25):
- Scr (Sex combs reduced)
- rn (rotund)
- nkd (naked cuticle)
- pigs (pickled eggs)
- Rbfox1 (RNA-binding Fox protein 1)
- Ten-m (Tenascin major)
- Argk1 (Arginine kinase 1)
- lms (lateral muscles scarcer)
- nop5 (nop5)
- bib (big brain)
- sty (sprouty)
- kirre (kin of irre)
- Alk (Anaplastic lymphoma kinase)
- pnt (pointed)
- vg (vestigial)
- mid (midline)
- E(spl)m6-BFM (Enhancer of split m6, Bearded family member)
- CG43658 (uncharacterized protein)
- Nrt (Neurotactin)
- Ten-a (Tenascin accessory)
- mew (multiple edematous wings)
- wb (wing blister)
- Ama (Amalgam)
- Bsg (Basigin)
- zfh1 (Zn finger homeodomain 1)
